Gene list: Breast Cyst
Species: Homo sapiens
Database: Harmonizome dataset DisGeNET Gene-Disease Associations
Link: https://www.disgenet.org/browser/0/1/0/C0006144
Set type: disease
Association: gene-disease associations curated from genetic association studies
Measurement: genetic association by data aggregation from genome-wide association and other genetic association studies

Genes (9):
IGFBP3 IGF1 PIP CYP17A1 BCCIP PPP1R8 TRIM23 NAA10 ACP3
